body levamisole resistant
Caenorhabditis elegans, WormBase phenotype annotations

The bodies of animals fail to respond to the concentration of levamisole that elicits a response in control animals.

Identifier: WBPhenotype:0000562
Parent terms: is a levamisole resistant

Genes whose perturbation gives this phenotype (2):
- unc-38 (Acetylcholine receptor subunit alpha-type unc-38): (allele) WBPaper00000484; (allele) WB:WBVar00143072
- unc-63 (Acetylcholine receptor subunit alpha-type unc-63): (allele) WBPaper00000484
